Organism: Homo sapiens
Source: Gene Ontology annotations
Aspect: biological process
Evidence codes: IEA electronic annotation; IMP mutant phenotype; ISS sequence or structural similarity

Genes annotated directly (8):
- NSUN5 (NOP2/Sun RNA methyltransferase 5): involved in, ISS
- TENM4 (teneurin transmembrane protein 4): involved in, IMP PMID:26188006; IEA
- LGI4 (leucine rich repeat LGI family member 4): involved in, IMP PMID:28318499; IEA
- TNFRSF1B (TNF receptor superfamily member 1B): involved in, ISS (occurs in microglial cell; occurs in spinal cord; part of regulation of neuroinflammatory response); IEA
- RARA (retinoic acid receptor alpha): involved in, IEA
- NCMAP (non-compact myelin associated protein): involved in, IEA
- PTPRZ1 (protein tyrosine phosphatase receptor type Z1): involved in, ISS
- HES5 (hes family bHLH transcription factor 5): involved in, ISS

Genes annotated directly: involved in, ISS; IEA (5):
- KIF14 (kinesin family member 14)
- NKX6-2 (NK6 homeobox 2)
- PTN (pleiotrophin)
- SIRT2 (sirtuin 2)
- ZPR1 (ZPR1 zinc finger)

Further genes annotated to more specific terms (24):
TNF ZNF488 EIF2AK3 SOX10 RNF10 DAG1 EGR2 TPPP IGF1 CDK18 PARD3 JAM2 CST7 TNFRSF21 TMEM98 DICER1 LPIN1 MAG QKI ITGAX RNF220 NRDC S100B MYRF

GO term: regulation of myelination
Any process that modulates the frequency, rate or extent of the formation of a myelin sheath around nerve axons.
Identifier: GO:0031641
Parent terms: is a regulation of cellular process; is a regulation of nervous system development
Regulates: regulates myelination
Child terms with annotated genes: negative regulation of myelination (6); positive regulation of myelination (21)
